Organism: Homo sapiens
Source: Enrichr library Rare Diseases GeneRIF Gene Lists
Set type: genes associated with a disease
Resource: https://www.ncbi.nlm.nih.gov/gene/about-generif

Genes (10):
BID, CLN3, CLN5, PPT1, RPS6KB1, SLC22A12, SPG11, TNF, TPP1, TRPM1

Gene set: Ceroid lipofuscinosis neuronal 9
